TE-15
Homo sapiens, Harmonizome dataset GDSC Cell Line Gene Expression Profiles

Human esophageal squamous cell carcinoma cell line. (BRENDA Tissue and Enzyme Source Ontology, BTO_0004598)

Set type: cell line
Association: gene-cell line associations by differential expression of gene across cell lines
Measurement: gene expression by microarray

High expression (176):
UVRAG, POLD3, CYP26A1, GLUD2, HACD2, TOM1L2, DLK2, ZNF133, RAB40B, ANKRD2, ALS2CL, GLUD1, THAP12, MMP12, FMO3, DUSP10, SLC39A2, PLCE1, KRT4, CEP70, BCO1, PAX9, UPK1B, CCN6, MUC16,
PRPSAP1, HSD17B3, FOLR1, PART1, ST6GALNAC2, CALML5, FOXE1, GCNT1, KLHDC2, TBC1D8, RASSF9, LY6D, TNNI2, LMO7, PPP1CC, EDAR, A4GALT, SECTM1, TRAFD1, HCAR3, FYB1, LYPD1, CLCA4, ADH7, RNF17,
MMP10, USP25, FN3KRP, LOC57399, DIAPH2-AS1, MAP4K5, PADI3, DSC3, FUT6, VWF, PHLPP1, FAM168A, SCGB1A1, MAPK10, FMR1, COA4, BCAS1, PDZK1, ALDH3A1, PER3, VILL, CALML3, PSCA, PHEX, GRAMD1C,
MNAT1, VSNL1, DKK4, CYP4F12, COL17A1, GALNT12, SLC16A2, CTSV, TRPV4, CAPN5, GJB5, LGALS7, CLDN8, CHMP3, ALCAM, PTPN13, IL1RN, GIPC2, AGL, GDPD2, RBPJL, ARTN, SEMA3A, DPYD, IGBP1,
OSBPL9, TNFSF10, SERPINB13, KRT13, CYP1A1, RSF1, SCEL, APOL1, DUOX1, EGFL6, DAAM1, MED6, PLXNB1, METAP1, TRIP11, STK38, LPCAT4, NADSYN1, DOCK1, EMILIN2, PLAAT4, TMLHE, CALB1, LHX6, TTC9,
B3GALT5, KLHL2, KIF13A, TGM1, RIT2, DSG3, PAK1, PCDH7, SMC6, TSPAN1, DCAF8, PARP2, PTGS1, PERP, KLK7, VPS37A, SLC12A6, SPATA7, SLC16A5, FGFR2, SAP30BP, WASHC3, HPSE, NMU, OSTF1,
NTRK2, FGFR3, ARHGEF3, FUT3, TCN2, BLCAP, DUSP11, ZBTB5, SOX15, TSPAN6, CLCA2, CKM, ITGBL1, IFT38, SH3YL1, THRB, ADAMTSL3, TM9SF2, GJB3, TSKU, BHLHE41, FOS, GMPR2, DHRS1, RIPK4,
PLA2G10

Low expression (165):
ZNF696, PPIF, PTCD1, OPA3, BUD31, PRKRIP1, ELK1, DNAJB9, ENPP4, RRP1, PUS7, COPS6, AGO2, QTRT1, ITGB3, MTCH2, RBM28, SPAG6, MAP2K6, EXOSC4, MPST, FANCF, HSPA8, KCTD13, GRWD1,
SCRIB, TGS1, CPSF4, LRRTM2, SLC43A1, ATIC, MEPCE, RABEPK, LARP1, BANP, CCT7, PCK1, NAV1, TRIM37, POMGNT1, POLR1G, MARS1, CYC1, ITGAV, PCYOX1L, DECR2, ENTPD5, ASNSD1, ACAT1, NT5M,
UBE2G2, CCDC86, TST, ENTR1, HNRNPAB, CORO2B, HSPD1, TIAM2, CCDC106, CHRNA1, LRP3, PLOD3, ACLY, SRM, PTDSS2, IFT54, XAB2, MCOLN1, DNAJA3, PLXNC1, KLHL18, ATP5MF, RNPS1, TMEM147, LILRP2,
ST3GAL1, POP7, RIMS2, HSPA9, SLC5A6, ORC5, KLHL29, PDGFRL, PSMC2, GARS1, LRCH4, BTNL3, RUVBL2, CLPP, NUP58, PFDN2, ZC3H15, FAM13C, WDR62, CDC34, PSMD8, RRP12, PPAT, POLR2D, TAS2R1,
NFYA, SNED1, SLC25A22, SLC2A3P1, MRPL9, IFT27, MGRN1, NHEJ1, POU6F1, CSGALNACT2, IMP4, KRT32, NDUFB2, PPP1R9A, G3BP1, CSHL1, SLC16A6, ZPR1, GFUS, ZBTB40, ENPP1, TUBB2B, JPH3, DCTPP1, POFUT2,
RUNX3, RHOBTB1, TOR1B, NDUFA13, SQLE, NOC2L, SNRNP27, KIT, ELOA, EXOSC5, NOL11, FKBP4, FAM53C, HYPK, NUDC, DDX39A, NXPE3, TMEM176A, RTN1, RAB8B, EIF3B, SRP19, PRKACB, HSPE1, XPOT,
AP4M1, IQSEC1, RPA4, KCNH7, ASNS, PAK1IP1, EPS15L1, PTRH2, ACAA2, ETV2, NSD1, MAPK12, PPID, CPLX2, GNB1
